Gene list: MP_ABNORMAL_EPENDYMA_MOTILE_CILIUM_PHYSIOLOGY
Species: Mus musculus
Database: MSigDB 2026.2.Mm, Mammalian Phenotype Ontology
Description: any functional anomaly of the tiny, motile hair-like projections from the epithelial cells that line the ventricles in the brain and the central canal of the spinal cord, which beat in concert and to move cerebrospinal fluid around the central nervous system
Exact source: MP:0011068

Members (18):
- Hydin (HYDIN, axonemal central pair apparatus protein)
- Clxn (calaxin)
- Dnaaf2 (dynein, axonemal assembly factor 2)
- Dnaaf4 (dynein axonemal assembly factor 4)
- Dnaaf11 (dynein axonemal assembly factor 11)
- Pdcd6ip (programmed cell death 6 interacting protein)
- Hoatz (HOATZ cilia and flagella associated protein)
- Dnaaf5 (dynein, axonemal assembly factor 5)
- Arl6 (ADP-ribosylation factor-like 6)
- Ulk4 (unc-51-like kinase 4)
- Gas8
- Efhc1 (EF-hand domain (C-terminal) containing 1)
- Cfap54 (cilia and flagella associated protein 54)
- Rsph9 (radial spoke head 9 homolog (Chlamydomonas))
- Ccdc39 (coiled-coil domain containing 39)
- Zmynd10 (zinc finger, MYND domain containing 10)
- Cluap1
- Ak9 (adenylate kinase 9)
